# GDP-glucosidase activity

Organism: Escherichia coli K-12
Source: Gene Ontology annotations
Aspect: molecular function
Evidence codes: IDA direct assay

Catalysis of the reaction: GDP-D-glucose + H2O = D-glucose + GDP + H+.

Genes annotated directly (1):
- gmm (GDP-mannose mannosyl hydrolase): enables, IDA PMID:7592609

Identifier: GO:0047917
Parent terms: is a glucosidase activity
